# proprioception

Organism: Homo sapiens
Source: miEAA, miRPathDB GO Biological process mature

microRNAs (2):
hsa-miR-30a-3p, hsa-miR-199a-3p
